# PRB4 human tf ARCHS4 coexpression

Organism: Homo sapiens
Source: Enrichr library ARCHS4 TFs Coexp
Set type: genes whose expression correlates most with the named gene across public RNA-seq samples
Resource: http://amp.pharm.mssm.edu/archs4

Genes (298):
CELSR2, PER1, TBC1D8, SLC25A29, HID1, DTNB, EIF4BP2, MKNK2, MELTF, TBC1D4, CPEB4, EFCAB12, MAPK8IP1, SMIM10L2A, COL23A1, KCNJ16, RRBP1, FARP1, NHSL3, MTCH1, ZFAT, RP3-340B19.5, SMCO4, MTCL2, DDR1,
MUC5B, NRSN1, GAL, TIGD2, ANO1, ZNF652, ECHS1, TH, FBXO10, PNPLA7, FOXO3, ARHGEF37, MSANTD3, CSRNP1, ETV1, SASH1, NR4A3, GBA2, TANC1, FKBP5, MLLT6, DNASE1, RP11-589M4.4, NDUFB1, TRABD2B,
TECPR2, LRRTM1, GALNT17, BCL6, ODAM, ERN1, GOLGA8A, EYA2, CREB3L2, KCNB1, KMT5A, PRB2, ARHGEF34P, SRRM2, DOCK1, PRB1, NEBL, EIF2AK3, NFIC, AZGP1, EEF2K, FP325317.1, SMR3B, DNAH1, PROM2,
SH3BP4, NET1, USP53, ZNF354B, GAB2, RP11-236F9.2, PLEKHH1, IRS2, HTN3, RYR2, PDXK, C10orf90, PRH1, CICP14, STXBP5, DCAF11, PTPRS, CFAP74, ARHGEF5, RGL3, ACADVL, MXD4, MESTP1, VLDLR, ATP10A,
GOLGA8B, PRSS8, SORBS1, SLC9A1, AQP5, PHF2P2, FAM110C, PPEF2, PRR27, TLN2, ST3GAL1, SEMA3G, ABCC1, RTKN, SOWAHB, CRTC3, SIX2, FAM20A, KIAA1217, KREMEN1, SRCAP, TLE2, ARHGAP26, TRPV6, PLPP2,
CTDSPL, GALNT6, KLF15, CA6, EVA1C, NCAPD3, ITPR2, DHDDS, CHDH, LMX1B, KLHDC8A, RAPGEF3, NUDT4P2, ENPP5, MECP2, TSC2, PAX9, TECPR1, NUDT4B, PPARGC1A, AQP7P1, NUDT4, EPHX2, H6PD, MUC4,
CIT, SETBP1, ZNF827, FURIN, ZDHHC8BP, SFRP5, VGLL4, ACVR1B, RORC, MERTK, NCMAP, C1QTNF3, LRP2, PACSIN2, VPS13D, PIWIL4, PLIN5, TEX101, TMEM63A, ATN1, PRRC2B, ARFGEF3, ITGA9, ZFP36, TRMT9B,
TMEM61, WASH5P, RP11-381O7.3, DENND2B, HOMER2, WIPI1, DBNDD1, NR4A1, VWA2, KCTD13, VSTM4, FUT4, ACACB, ADCY6, PDLIM1P4, MAVS, AKT2, HECTD4, SZT2, ZC3H7B, AZGP1P1, TSHZ2, SEC16A, SEMA6A, BTG2,
SPATS2L, C4B_2, CST5, BEND7, LARP1, RP11-15J10.8, OBSCN, TNS2, MYRIP, MLXIP, HSPB8, TMEM14EP, TEF, TRIM62, LRRC4, STATH, SLFNL1, CDC42EP4, ZFYVE27, IGF1R, TBCD, PPP1R1B, B4GALNT3, NFIX, TESC,
EEPD1, SLC35F2, LCN1, AJAP1, ARHGAP33, CRY2, SNED1, PTPRT, MAML2, TOB2, CSN3, KLF9, PLXNB3, CPD, DLG3, KMT2D, MARCKSL1P1, TMED3, ABO, SLC25A25, PLEKHA7, HIP1R, ECHDC2, RP11-124L9.2, LIFR,
SLITRK5, TACC2, TMT1A, KRT23, GPRC5B, FAM20C, WNK2, ROS1, CFLAR, SLC20A2, MROH1, PAX1, PLCG2, FBXW8, BHLHA15, ITPKC, ABHD2, OSBPL10, PRR4, POLR1E, SIK2, PGAP6, CDK18, HTN1, RALGDS,
CHST1, LPP, PTPN3, ZNF648, BIN3, ZBTB16, NFAT5, OTOGL, HM13, PICK1, SOX10, PILRB, MYORG, NIBAN1, RASL10B, PRH2, DOC2B, SLC13A5, GLIS3, NDRG2, ST3GAL6, FOXC1, CCDC85C
